microRNA set: WP1496 Oxidative Damage
Species: Mus musculus
Database: miEAA, miRWalk Pathways mature

microRNAs (33):
- mmu-miR-125b-5p
- mmu-miR-133a-3p
- mmu-miR-136-5p
- mmu-miR-15a-5p
- mmu-miR-16-5p
- mmu-miR-181a-1-3p
- mmu-miR-181a-5p
- mmu-miR-181b-5p
- mmu-miR-195a-5p
- mmu-miR-19b-3p
- mmu-miR-210-3p
- mmu-miR-223-3p
- mmu-miR-24-3p
- mmu-miR-26a-5p
- mmu-miR-298-5p
- mmu-miR-29b-3p
- mmu-miR-301b-3p
- mmu-miR-30e-5p
- mmu-miR-340-5p
- mmu-miR-34a-5p
- mmu-miR-34b-5p
- mmu-miR-34c-5p
- mmu-miR-351-5p
- mmu-miR-425-5p
- mmu-miR-449a-5p
- mmu-mir-483
- mmu-miR-497a-5p
- mmu-miR-503-5p
- mmu-miR-541-5p
- mmu-miR-758-3p
- mmu-miR-7b-5p
- mmu-miR-9-5p
- mmu-miR-92a-3p
